Organism: Homo sapiens
Source: Human Phenotype Ontology gene annotations

Genes with this phenotype in their diseases (127):
- ABCA4 (ATP binding cassette subfamily A member 4): Retinitis pigmentosa (ORPHA:791, frequent); cone-rod dystrophy 3 (OMIM:604116, 10/16)
- ADGRV1 (adhesion G protein-coupled receptor V1): Usher syndrome type 2 (ORPHA:231178, frequent)
- AGBL5 (AGBL carboxypeptidase 5): Retinitis pigmentosa (ORPHA:791, frequent); retinitis pigmentosa 75 (OMIM:617023)
- AHI1 (Abelson helper integration site 1): Retinitis pigmentosa (ORPHA:791, frequent)
- AHR (aryl hydrocarbon receptor): Retinitis pigmentosa (ORPHA:791, frequent)
- ALMS1 (ALMS1 centrosome and basal body associated protein): Severe early-childhood-onset retinal dystrophy (ORPHA:364055, frequent)
- ARHGEF18 (Rho/Rac guanine nucleotide exchange factor 18): Retinitis pigmentosa (ORPHA:791, frequent)
- ARL2BP (ARF like GTPase 2 binding protein): Retinitis pigmentosa (ORPHA:791, frequent)
- ARL3 (ARF like GTPase 3): Retinitis pigmentosa (ORPHA:791, frequent)
- ARL6 (ARF like GTPase 6): Retinitis pigmentosa (ORPHA:791, frequent); Bardet-Biedl syndrome 1 (OMIM:209900, 1/1)
- BBS1 (Bardet-Biedl syndrome 1): Retinitis pigmentosa (ORPHA:791, frequent); Bardet-Biedl syndrome 1 (OMIM:209900, 1/1)
- BBS2 (Bardet-Biedl syndrome 2): Retinitis pigmentosa (ORPHA:791, frequent); Bardet-Biedl syndrome 2 (OMIM:615981, 1/1)
- BEST1 (bestrophin 1): Retinitis pigmentosa (ORPHA:791, frequent)
- CA4 (carbonic anhydrase 4): Retinitis pigmentosa (ORPHA:791, frequent)
- CABP4 (calcium binding protein 4): Severe early-childhood-onset retinal dystrophy (ORPHA:364055, frequent)
- CC2D2A (coiled-coil and C2 domain containing 2A): Retinitis pigmentosa (ORPHA:791, frequent)
- CCDC28B (coiled-coil domain containing 28B): Bardet-Biedl syndrome 1 (OMIM:209900, 1/1)
- CDH23 (cadherin related 23): Usher syndrome type 1 (ORPHA:231169, frequent)
- CDHR1 (cadherin related family member 1): Retinitis pigmentosa (ORPHA:791, frequent)
- CERKL (CERK like autophagy regulator): Retinitis pigmentosa (ORPHA:791, frequent)
- CFAP20 (cilia and flagella associated protein 20): Retinitis pigmentosa (ORPHA:791, frequent)
- CFAP418 (cilia and flagella associated protein 418): Retinitis pigmentosa (ORPHA:791, frequent)
- CHM (CHM Rab escort protein): Choroideremia (ORPHA:180, frequent)
- CLRN1 (clarin 1): Retinitis pigmentosa (ORPHA:791, frequent)
- CNGA1 (cyclic nucleotide gated channel subunit alpha 1): Retinitis pigmentosa (ORPHA:791, frequent); retinitis pigmentosa 49 (OMIM:613756, 7/7)
- CNGB1 (cyclic nucleotide gated channel subunit beta 1): Retinitis pigmentosa (ORPHA:791, frequent); retinitis pigmentosa 45 (OMIM:613767, 1/1)
- COQ8B (coenzyme Q8B): Retinitis pigmentosa (ORPHA:791, frequent)
- CRB1 (crumbs cell polarity complex component 1): Retinitis pigmentosa (ORPHA:791, frequent)
- CRX (cone-rod homeobox): Retinitis pigmentosa (ORPHA:791, frequent); cone-rod dystrophy 2 (OMIM:120970)
- CWC27 (CWC27 spliceosome associated cyclophilin): metaphyseal chondrodysplasia-retinitis pigmentosa syndrome (OMIM:250410)
- CYP1B1 (cytochrome P450 family 1 subfamily B member 1): Juvenile glaucoma (ORPHA:98977, frequent)
- DHDDS (dehydrodolichyl diphosphate synthase subunit): Retinitis pigmentosa (ORPHA:791, frequent)
- DHX38 (DEAH-box helicase 38): Retinitis pigmentosa (ORPHA:791, frequent)
- DLAT (dihydrolipoamide S-acetyltransferase): Pyruvate dehydrogenase E2 deficiency (ORPHA:79244, occasional)
- EFEMP1 (EGF-like fibulin extracellular matrix protein 1): Juvenile glaucoma (ORPHA:98977, frequent)
- ESPN (espin): Usher syndrome type 1 (ORPHA:231169, frequent)
- EYS (EGF-like photoreceptor maintenance factor): Retinitis pigmentosa (ORPHA:791, frequent)
- FAM161A (FAM161 centrosomal protein A): Retinitis pigmentosa (ORPHA:791, frequent)
- FSCN2 (fascin actin-bundling protein 2, retinal): Retinitis pigmentosa (ORPHA:791, frequent)
- FSD1L (fibronectin type III and SPRY domain containing 1 like): Retinitis pigmentosa (ORPHA:791, frequent)
- GUCA1B (guanylate cyclase activator 1B): Retinitis pigmentosa (ORPHA:791, frequent)
- GUCY2D (guanylate cyclase 2D, retinal): cone-rod dystrophy 6 (OMIM:601777)
- HGSNAT (heparan-alpha-glucosaminide N-acetyltransferase): Retinitis pigmentosa (ORPHA:791, frequent)
- HKDC1 (hexokinase domain containing 1): Retinitis pigmentosa (ORPHA:791, frequent)
- IDH3A (isocitrate dehydrogenase (NAD(+)) 3 catalytic subunit alpha): Retinitis pigmentosa (ORPHA:791, frequent)
- IDH3B (isocitrate dehydrogenase (NAD(+)) 3 non-catalytic subunit beta): Retinitis pigmentosa (ORPHA:791, frequent)
- IFT140 (intraflagellar transport 140): Retinitis pigmentosa (ORPHA:791, frequent); short-rib thoracic dysplasia 9 with or without polydactyly (OMIM:266920, 1/1)
- IFT172 (intraflagellar transport 172): Retinitis pigmentosa (ORPHA:791, frequent)
- IFT43 (intraflagellar transport 43): Retinitis pigmentosa (ORPHA:791, frequent)
- IFT88 (intraflagellar transport 88): Retinitis pigmentosa (ORPHA:791, frequent)
- IMPDH1 (inosine monophosphate dehydrogenase 1): Retinitis pigmentosa (ORPHA:791, frequent)
- IMPG1 (interphotoreceptor matrix proteoglycan 1): Retinitis pigmentosa (ORPHA:791, frequent)
- IMPG2 (interphotoreceptor matrix proteoglycan 2): Retinitis pigmentosa (ORPHA:791, frequent)
- KCNJ13 (potassium inwardly rectifying channel subfamily J member 13): Severe early-childhood-onset retinal dystrophy (ORPHA:364055, frequent)
- KIAA1549 (KIAA1549): Retinitis pigmentosa (ORPHA:791, frequent)
- KIZ (kizuna centrosomal protein): Retinitis pigmentosa (ORPHA:791, frequent)
- KLHL7 (kelch like family member 7): Retinitis pigmentosa (ORPHA:791, frequent)
- LCA5 (lebercilin LCA5): Severe early-childhood-onset retinal dystrophy (ORPHA:364055, frequent)
- LRAT (lecithin retinol acyltransferase): Retinitis pigmentosa (ORPHA:791, frequent); Severe early-childhood-onset retinal dystrophy (ORPHA:364055, frequent)
- MAK (male germ cell associated kinase): Retinitis pigmentosa (ORPHA:791, frequent)
- MERTK (MER proto-oncogene, tyrosine kinase): Retinitis pigmentosa (ORPHA:791, frequent)
- MYO7A (myosin VIIA): Usher syndrome type 2 (ORPHA:231178, frequent); Usher syndrome type 1 (ORPHA:231169, frequent)
- MYOC (myocilin): Juvenile glaucoma (ORPHA:98977, frequent)
- NEK2 (NIMA related kinase 2): Retinitis pigmentosa (ORPHA:791, frequent)
- NR2E3 (nuclear receptor subfamily 2 group E member 3): Retinitis pigmentosa (ORPHA:791, frequent)
- NRL (neural retina leucine zipper): Retinitis pigmentosa (ORPHA:791, frequent)
- OFD1 (OFD1 centriole and centriolar satellite protein): Retinitis pigmentosa (ORPHA:791, frequent)
- OTX2 (orthodenticle homeobox 2): Severe early-childhood-onset retinal dystrophy (ORPHA:364055, frequent)
- PCARE (photoreceptor cilium actin regulator): Retinitis pigmentosa (ORPHA:791, frequent)
- PCDH15 (protocadherin related 15): Usher syndrome type 1 (ORPHA:231169, frequent)
- PDE6A (phosphodiesterase 6A): Retinitis pigmentosa (ORPHA:791, frequent); retinitis pigmentosa 43 (OMIM:613810, 4/4)
- PDE6B (phosphodiesterase 6B): Retinitis pigmentosa (ORPHA:791, frequent)
- PDE6G (phosphodiesterase 6G): Retinitis pigmentosa (ORPHA:791, frequent)
- PDZD7 (PDZ domain containing 7): Usher syndrome type 2 (ORPHA:231178, frequent)
- POMGNT1 (protein O-linked mannose N-acetylglucosaminyltransferase 1 (beta 1,2-)): Retinitis pigmentosa (ORPHA:791, frequent)
- POU3F4 (POU class 3 homeobox 4): Xq21 microdeletion syndrome (ORPHA:1435, frequent)
- PRCD (photoreceptor disc component): Retinitis pigmentosa (ORPHA:791, frequent)
- PROM1 (prominin 1): Retinitis pigmentosa (ORPHA:791, frequent); retinitis pigmentosa 41 (OMIM:612095)
- PRPF3 (pre-mRNA processing factor 3): Retinitis pigmentosa (ORPHA:791, frequent)
- PRPF31 (pre-mRNA processing factor 31): Retinitis pigmentosa (ORPHA:791, frequent)
- PRPF4 (pre-mRNA splicing tri-snRNP complex factor PRPF4): Retinitis pigmentosa (ORPHA:791, frequent)
- PRPF6 (pre-mRNA processing factor 6): Retinitis pigmentosa (ORPHA:791, frequent); retinitis pigmentosa 60 (OMIM:613983, 2/2)
- PRPF8 (pre-mRNA processing factor 8): Retinitis pigmentosa (ORPHA:791, frequent)
- PRPH2 (peripherin 2): Retinitis pigmentosa (ORPHA:791, frequent); Retinitis punctata albescens (ORPHA:52427, frequent); Severe early-childhood-onset retinal dystrophy (ORPHA:364055, frequent)
- RBP3 (retinol binding protein 3): Retinitis pigmentosa (ORPHA:791, frequent)
- RDH12 (retinol dehydrogenase 12): Retinitis pigmentosa (ORPHA:791, frequent)
- RDH5 (retinol dehydrogenase 5): Retinitis punctata albescens (ORPHA:52427, frequent)
- REEP6 (receptor accessory protein 6): Retinitis pigmentosa (ORPHA:791, frequent)
- RGR (retinal G protein coupled receptor): Retinitis pigmentosa (ORPHA:791, frequent)
- RHO (rhodopsin): Retinitis pigmentosa (ORPHA:791, frequent); Retinitis punctata albescens (ORPHA:52427, frequent)
- RLBP1 (retinaldehyde binding protein 1): Retinitis pigmentosa (ORPHA:791, frequent); Retinitis punctata albescens (ORPHA:52427, frequent)
- RNU4-2 (RNA, U4 small nuclear 2): Retinitis pigmentosa (ORPHA:791, frequent)
- RNU4ATAC (RNA, U4atac small nuclear): Lowry-Wood syndrome (OMIM:226960, 1/3)
- RNU6-1 (RNA, U6 small nuclear 1): Retinitis pigmentosa (ORPHA:791, frequent)
- RNU6-2 (RNA, U6 small nuclear 2): Retinitis pigmentosa (ORPHA:791, frequent)
- RNU6-8 (RNA, U6 small nuclear 8): Retinitis pigmentosa (ORPHA:791, frequent)
- RNU6-9 (RNA, U6 small nuclear 9): Retinitis pigmentosa (ORPHA:791, frequent)
- ROM1 (retinal outer segment membrane protein 1): Retinitis pigmentosa (ORPHA:791, frequent)
- RP1 (RP1 axonemal microtubule associated): Retinitis pigmentosa (ORPHA:791, frequent)
- RP1L1 (RP1 like 1): Retinitis pigmentosa (ORPHA:791, frequent)
- RP2 (RP2 activator of ARL3 GTPase): Retinitis pigmentosa (ORPHA:791, frequent)
- RP9 (RP9 pre-mRNA splicing factor): Retinitis pigmentosa (ORPHA:791, frequent)
- RPE65 (retinoid isomerohydrolase RPE65): Retinitis pigmentosa (ORPHA:791, frequent); Severe early-childhood-onset retinal dystrophy (ORPHA:364055, frequent); retinitis pigmentosa 87 with choroidal involvement (OMIM:618697)
- RPGR (retinitis pigmentosa GTPase regulator): Retinitis pigmentosa (ORPHA:791, frequent)
- RRM2B (ribonucleotide reductase regulatory TP53 inducible subunit M2B): Rod-Cone Dystrophy, Sensorineural Deafness, and Fanconi-Type Renal Dysfunction (OMIM:268315, 1/6)
- SAG (S-antigen visual arrestin): Retinitis pigmentosa (ORPHA:791, frequent)
- SAXO6 (stabilizer of axonemal microtubules 6): Retinitis pigmentosa (ORPHA:791, frequent)
- SCAPER (S-phase cyclin A associated protein in the ER): Retinitis pigmentosa (ORPHA:791, frequent)
- SDHA (succinate dehydrogenase complex flavoprotein subunit A): neurodegeneration with ataxia and late-onset optic atrophy (OMIM:619259, 2/2)
- SEMA4A (semaphorin 4A): Retinitis pigmentosa (ORPHA:791, frequent); cone-rod dystrophy 10 (OMIM:610283)
- SH3TC2 (SH3 domain and tetratricopeptide repeats 2): Charcot-Marie-Tooth disease type 4C (ORPHA:99949, very rare)
- SLC6A6 (solute carrier family 6 member 6): hypotaurinemic retinal degeneration and cardiomyopathy (OMIM:145350, 2/2)
- SLC7A14 (solute carrier family 7 member 14): Retinitis pigmentosa (ORPHA:791, frequent)
- SNRNP200 (small nuclear ribonucleoprotein U5 subunit 200): Retinitis pigmentosa (ORPHA:791, frequent)
- SPATA7 (spermatogenesis associated 7): Retinitis pigmentosa (ORPHA:791, frequent); Severe early-childhood-onset retinal dystrophy (ORPHA:364055, frequent)
- TMEM216 (transmembrane protein 216): Retinitis pigmentosa (ORPHA:791, frequent); retinitis pigmentosa 98 (OMIM:620996, 62/62)
- TOPORS (TOP1 binding arginine/serine rich protein, E3 ubiquitin ligase): Retinitis pigmentosa (ORPHA:791, frequent)
- TTC8 (tetratricopeptide repeat domain 8): Retinitis pigmentosa (ORPHA:791, frequent)
- TUB (TUB bipartite transcription factor): Retinitis pigmentosa (ORPHA:791, frequent)
- TULP1 (TUB like protein 1): Retinitis pigmentosa (ORPHA:791, frequent)
- UBAP1L (ubiquitin associated protein 1 like): Zeitz-Han retinal dystrophy (OMIM:621558, 1/1)
- USH1C (USH1 protein network component harmonin): Usher syndrome type 1 (ORPHA:231169, frequent)
- USH1G (USH1 protein network component sans): Usher syndrome type 1 (ORPHA:231169, frequent)
- USH2A (usherin): Usher syndrome type 2 (ORPHA:231178, frequent); Retinitis pigmentosa (ORPHA:791, frequent)
- WHRN (whirlin): Usher syndrome type 2 (ORPHA:231178, frequent)
- ZNF408 (zinc finger protein 408): Retinitis pigmentosa (ORPHA:791, frequent)
- ZNF513 (zinc finger protein 513): Retinitis pigmentosa (ORPHA:791, frequent); retinitis pigmentosa 58 (OMIM:613617, 4/4)

Phenotype: Peripheral visual field loss
Loss of peripheral vision with retention of central vision, resulting in a constricted circular tunnel-like field of vision.
Identifier: HP:0007994
Synonyms: Kalnienk vision; Loss of peripheral vision
Parent terms: is a Constriction of peripheral visual field
